Organism: Homo sapiens
Source: Orphanet rare diseases and associated genes

Associated genes (1):
- CREBBP (CREB binding lysine acetyltransferase): disease-causing germline mutation(s), PMID:20301699

Disease: Rubinstein-Taybi syndrome due to CREBBP mutations
Identifier: ORPHA:353277
Parent terms: is a Rubinstein-Taybi syndrome
